Organism: Homo sapiens
Source: Harmonizome dataset GO Biological Process Annotations 2015
Set type: biological process

Genes (12):
- BMPR1A (bone morphogenetic protein receptor type 1A)
- AXIN1 (axin 1)
- CTNNB1 (catenin beta 1)
- SFRP1 (secreted frizzled related protein 1)
- WNT3 (Wnt family member 3)
- PAX6 (paired box 6)
- SMAD6 (SMAD family member 6)
- SMAD2 (SMAD family member 2)
- VAX2 (ventral anterior homeobox 2)
- MDFI (MyoD family inhibitor)
- AXIN2 (axin 2)
- SENP2 (SUMO specific peptidase 2)

Gene set: dorsal/ventral axis specification
The establishment, maintenance and elaboration of the dorsal/ventral axis. The dorsal/ventral axis is defined by a line that runs orthogonal to both the anterior/posterior and left/right axes. The dorsal end is defined by the upper or back side of an organism. The ventral end is defined by the lower or front side of an organism. (Gene Ontology, GO_0009950)
Link: http://amigo.geneontology.org/amigo/term/GO:0009950
